# central nervous system

Organism: Drosophila melanogaster
Source: FlyBase phenotype annotations (phenotypic class, or the anatomical structure affected)
Further genes annotated only to more specific terms: 1071

Collective name for all the nerve centers and their connective in the insect's body. In the context of Drosophila refers to the part of the nervous system consisting of the brain and ventral ganglia.

Genes whose perturbation gives this phenotype (65):
- N (Notch): N<264-40> PMID:1353736
- Neurodegeneration-13 (Neurodegeneration 13): Neurodegeneration-13<ND13> PMID:12136022
- mys (myospheroid): mys<11> PMID:7750648
- Rcc1 (Regulator of chromosome condensation 1): Rcc1<UU92> (lateral) PMID:15136144; Rcc1<XX138> (lateral) PMID:15136144; Rcc1<FF32> (lateral) PMID:15136144; 1 more
- abs (abstrakt): abs<II-F1> PMID:10704843; abs<04505> PMID:10704843
- en (engrailed): en<59> (somatic clone) PMID:6441704; en<57> (somatic clone) PMID:6441704
- gcm (glial cells missing): gcm<ΔP1> PMID:7553843; gcm<P> PMID:7553844; gcm<N7-4> PMID:7553843
- disco (disconnected): disco<1> (P-stage) PMID:9733070
- apt (apontic): apt<tdf-PΔ3> (germline clone) PMID:9384592
- ball (ballchen): ball<E107> (third instar larval stage) PMID:25501812
- Neurodegeneration-9 (Neurodegeneration 9): Neurodegeneration-9<ND9> PMID:12136022; Neurodegeneration-9<ND10> PMID:12136022
- vnd (ventral nervous system defective): vnd<S1> PMID:2114885; vnd<1>
- pasha (partner of drosha): pasha<KO> PMID:24474768
- heca (headcase): heca<97> PMID:8575315; heca<117> PMID:8575315; heca<50> PMID:8575315; 1 more
- hkb (huckebein): hkb<1> PMID:7576648
- vacu (vacuous): vacu<ND12> PMID:12136022
- Stat92E (Signal-transducer and activator of transcription protein at 92E): Stat92E<06346> PMID:14654218
- ems (empty spiracles): ems<hs.PH> PMID:10640700
- stc (shuttle craft): stc<3> PMID:8524296
- para (paralytic): para<ND1> PMID:12136022; para<ND3> PMID:12136022; para<ND2> PMID:12136022; 1 more
- robo1 (roundabout 1): robo1<4> PMID:10892742
- Su(H) (Suppressor of Hairless): Su(H)<2> (germline clone) PMID:7590238; Su(H)<8> (germline clone) PMID:7590238
- stg (string): stg<2> (embryonic stage) PMID:2199063
- shakB (shaking B): shakB<2> PMID:8807527; shakB<3> PMID:8807527
- repo (reversed polarity): repo<03702> PMID:25046770
- ogre (optic ganglion reduced): ogre<3> PMID:3918900; ogre<4> PMID:3918900; ogre<2> PMID:3918900; 1 more
- lola (longitudinals lacking): lola<4E4> PMID:17336958
- amn (amnesiac): amn<unspecified> PMID:10413447
- Pex1 (Peroxin 1): Pex1<s4868> (embryonic stage 15) PMID:21669930
- Mcm2 (Minichromosome maintenance 2): Mcm2<rL074> PMID:7622035
- l(2)23Ab (lethal (2) 23Ab): l(2)23Ab<58.2> PMID:8001779; l(2)23Ab<T71> PMID:8001779; l(2)23Ab<55.6> PMID:8001779
- twi (twist): twi<1> PMID:8345109
- GluRIID (Glutamate receptor IID): GluRIID<2> PMID:15788777
- Neurodegeneration-7 (Neurodegeneration 7): Neurodegeneration-7<ND8> PMID:12136022; Neurodegeneration-7<ND7> PMID:12136022
- smid (smallminded): smid<C161> PMID:9524263
- Ddx56 (DEAD-box helicase 56): Ddx56<19Ff-6> PMID:2499511; Ddx56<17-62> PMID:2499511; Ddx56<19Ff-7> PMID:2499511
- dsl (diskless): dsl<m137> (larval stage) PMID:6813163; dsl<e20> (larval stage) PMID:6813163; dsl<g30> (larval stage) PMID:6813163; 1 more
- dally (division abnormally delayed): dally<P1> PMID:8582281
- E2f1 (E2F transcription factor 1): E2f1<rM729> PMID:7601349
- pros (prospero): pros<m2> PMID:1673362; pros<m3> PMID:1673362; pros<m4> PMID:1673362; 2 more
- Cdk1 (Cyclin-dependent kinase 1): Cdk1<B47> PMID:8620832; Cdk1<E1-24> PMID:8620832
- Raf (Raf oncogene): Raf<11> (maternal effect) PMID:2516795; Raf<7> (maternal effect) PMID:2516795; Raf<C2Z2> (maternal effect) PMID:2516795
- comt (comatose): comt<ND4> PMID:12136022; comt<ND5> PMID:12136022; comt<ND6> PMID:12136022
- sim (single-minded): sim<1> PMID:3345559; sim<7> PMID:3345559; sim<2> PMID:3345559; 1 more
- Hipk (Homeodomain interacting protein kinase): Hipk<w.D1> (embryonic stage) PMID:17682052
- Ptp52F (Protein tyrosine phosphatase 52F): Ptp52F<18.3> PMID:11684671
- pnt (pointed): pnt<Δ81> PMID:8244007
- sol (small optic lobes): sol<16>
- Ptp69D (Protein tyrosine phosphatase 69D): Ptp69D<1> PMID:8598046; Ptp69D<3> PMID:8598046; Ptp69D<2> PMID:8598046
- maz (matzerath): maz<6>; maz<4>; maz<3>; 3 more
- Abl (Abl tyrosine kinase): Abl<2>
- Rop (Ras opposite): Rop<A3> PMID:7917291; Rop<G27> PMID:7917291
- zld (zelda): zld<681> PMID:18931655; zld<294> PMID:18931655
- dpa (disc proliferation abnormal): dpa<1> PMID:7489728
- nrm (neuromusculin): nrm<A37> PMID:28306121; nrm<48> PMID:28306121; nrm<165> PMID:28306121
- rut (rutabaga): Adcy1<unspecified> PMID:10413447
- zip (zipper): zip<2> PMID:3402433; zip<1> PMID:3402433
- Tpi (Triose phosphate isomerase): Tpi<sgk-1> PMID:12136022
- hig (hikaru genki): hig<dd37> PMID:8625810
- Nrx-IV (Neurexin IV): Nrx-IV<4304> PMID:8978610
- vah: vah<1>
- sli (slit): sli<2> PMID:10226006; sli<532> PMID:10226006
- spen (split ends): spen<AH393> PMID:10959845
- Neurodegeneration-11 (Neurodegeneration 11): Neurodegeneration-11<ND11> PMID:12136022
- ct (cut): ct<K> PMID:1821846

Identifier: FBbt:00005094
Parent terms: is a organ system subdivision; part of nervous system
Child terms with annotated genes: CNS glial cell (68); larval central nervous system (614); adult central nervous system (556); brain (834); stomatogastric nervous system (31); ventral nerve cord (222); interneuron (276); neuropil (499); neuromere (497); cell body rind of the central nervous system (16); neuropil glial sheath (8); subesophageal zone (10); segmentally-repeated neuroblast (52); pupal central nervous system (2)
